# aromatic L-amino acid decarboxylase deficiency

Organism: Rattus norvegicus
Source: Alliance of Genome Resources disease annotations
Evidence codes: IEA electronic annotation

An inherited metabolic disorder that is characterized by reduced production of serotonin and dopamine resulting in hypotonia, hypokinesia, ptosis oculogyric crises, and signs of autonomic dysfunction, and has material basis in autosomal recessive inheritance of homozygous or compound heterozygous mutation in the dopa decarboxylase gene (DDC) on chromosome 7p12.

Associated genes (1):
- Ddc (dopa decarboxylase): implicated via orthology, IEA based on DDC (Hsa), Ddc (Mmu)

Identifier: DOID:0090123
Synonyms: AADCD; AADC deficiency; aromatic amino acid decarboxylase deficiency; DDC deficiency; deficiency of aromatic-L-amino-acid decarboxylase; DOPA decarboxylase deficiency
Parent terms: is a amino acid metabolic disorder
